Gene set: Pre-Eclampsia
Species: Homo sapiens
Database: Enrichr library DisGeNET
Set type: genes associated with a disease
Resource: https://www.disgenet.org

Genes (151):
ICAM1, VCAM1, PTGS1, F5, MTHFR, HBA2, SYNPO, TLR4, ENPP1, FLT1P1, OLR1, CD24, ADAMTS13, INHA, EFNA1, CALCA, C3, IL6ST, EDN1, CSF1, CORIN, SERPINE1, HLA-G, CCN1, PPP1R3A,
CALR, TFPI, INHBA, TLR3, CPB2, STOX1, ARHGAP45, LIPC, NSD1, IGF2, IL16, IL6, APLNR, IFNGR2, PTX3, TDO2, ENG, FLT1, GH2, NOD2, IFNG, ITGA4, ACE, FGF14, ADORA2B,
IGF1, SELL, CXCL10, TGFB1, MBL2, SELP, IGFBP1, SELE, ACTG2, ADRB3, KIR3DL3, TPBG, BOK, CRH, PGF, AGTR1, ANGPT2, HSD11B2, TLR2, PROZ, VEGFA, CYP11B2, CRP, NOTCH2, TIMP2,
EBAG9, HBA1, HMOX1, CHRNA7, IL15, BDKRB2, ERVW-1, ADRB2, ADM, ASB4, PLAC1, CGB3, TEK, PRCP, NOS3, DDAH2, ADIPOQ, HP, TAP1, CD40LG, GCM1, TNF, LEPR, CCL5, CLU,
AGT, LEP, LGALS1, HDC, PYGM, SLC1A5, PEE1, APLN, PDE5A, ESR1, TAC3, ANXA5, NPHS1, COMT, LBR, CCN3, TNFRSF8, HIF1A, NOS2, ADA, CP, MMP9, HTRA1, SERPIND1, FABP4,
TAP2, PON1, SERBP1, IL10, S100B, ACVR2A, SCNN1A, AGTR2, THBD, REN, NAT2, CYP2J2, SOCS3, VWF, AKR1C3, ADAM12, LGALS13, NOX1, IL4, F2, IDO1, EPHX1, IL18, PSG5, GSTP1,
PPARG
